Organism: Homo sapiens
Source: Enrichr library DisGeNET
Set type: genes associated with a disease
Resource: https://www.disgenet.org

Genes (23):
BRCA1, PIK3CA, PALLD, POLG, PALB2, BRCA2, PIK3CG, CLMP, FAS, HGF, CDKN2A, PTEN, NUP35, ACTG2, KRAS, SMAD4, TWNK, FLNA, IDS, TP53, PIK3CB, GDNF, PIK3CD

Gene set: Intestinal Pseudo-Obstruction
